# MUSCULAR DYSTROPHY, CONGENITAL HEARING LOSS, AND OVARIAN INSUFFICIENCY SYNDROME

Organism: Homo sapiens
Source: Rat Genome Database disease ontology annotations
Evidence codes: IAGP association of genotype and phenotype

This disease is an autosomal recessive systemic disorder characterized by progressive muscle weakness, sensorineural hearing loss, and endocrine abnormalities, mainly primary amenorrhea due to ovarian insufficiency.

Genes annotated directly (1):
- GGPS1 (geranylgeranyl diphosphate synthase 1): IAGP from ClinVar; IAGP from OMIM; IAGP from ClinVar PMID:25741868

Identifier: DOID:9006229
Synonyms: MDHLO
Parent terms: is a sensorineural hearing loss; is a primary ovarian insufficiency; is a muscular dystrophy
